primary intraosseous venous malformation
Homo sapiens, GenCC gene-disease validity submissions

Identifier: MONDO:0011744

Genes (1):
- ELMO2 (engulfment and cell motility 2): strong (autosomal recessive, Labcorp Genetics (formerly Invitae)) PMID:27476657; supportive (autosomal recessive, Orphanet) PMID:27476657; strong (autosomal recessive, G2P) PMID:27476657; strong (autosomal recessive, PanelApp Australia) PMID:27476657
